Organism: Homo sapiens
Source: Harmonizome dataset Reactome Pathways 2024
Set type: pathway
Association: protein-pathway associations from curated pathways
Measurement: association by literature curation

Genes (50):
- POLR2D (RNA polymerase II subunit D)
- NCBP2 (nuclear cap binding protein subunit 2)
- SNRNP35 (small nuclear ribonucleoprotein U11/U12 subunit 35)
- SNRPE (small nuclear ribonucleoprotein polypeptide E)
- POLR2F (RNA polymerase II, I and III subunit F)
- SNRPB (small nuclear ribonucleoprotein polypeptides B and B1)
- SNRPG (small nuclear ribonucleoprotein polypeptide G)
- SF3B1 (splicing factor 3b subunit 1)
- SNRNP200 (small nuclear ribonucleoprotein U5 subunit 200)
- PDCD7 (programmed cell death 7)
- SNRPD1 (small nuclear ribonucleoprotein D1 polypeptide)
- ZMAT5 (zinc finger matrin-type 5)
- POLR2B (RNA polymerase II subunit B)
- SNRNP40 (small nuclear ribonucleoprotein U5 subunit 40)
- POLR2L (RNA polymerase II, I and III subunit L)
- ZCRB1 (zinc finger CCHC-type and RNA binding motif containing 1)
- DDX23 (DEAD-box helicase 23)
- POLR2C (RNA polymerase II subunit C)
- YBX1 (Y-box binding protein 1)
- RNPC3 (RNA binding region (RNP1, RRM) containing 3)
- POLR2K (RNA polymerase II, I and III subunit K)
- SNRPD2 (small nuclear ribonucleoprotein D2 polypeptide)
- EFTUD2 (elongation factor Tu GTP binding domain containing 2)
- SNRPF (small nuclear ribonucleoprotein polypeptide F)
- POLR2J (RNA polymerase II subunit J)
- SF3B5 (splicing factor 3b subunit 5)
- POLR2G (RNA polymerase II subunit G)
- ZRSR2 (zinc finger CCCH-type, RNA binding motif and serine/arginine rich 2)
- SF3B2 (splicing factor 3b subunit 2)
- SRSF1 (serine and arginine rich splicing factor 1)
- TXNL4A (thioredoxin like 4A)
- SF3B4 (splicing factor 3b subunit 4)
- GTF2F2 (general transcription factor IIF subunit 2)
- DDX42 (DEAD-box helicase 42)
- POLR2I (RNA polymerase II subunit I)
- SRSF7 (serine and arginine rich splicing factor 7)
- GTF2F1 (general transcription factor IIF subunit 1)
- SNRNP25 (small nuclear ribonucleoprotein U11/U12 subunit 25)
- POLR2H (RNA polymerase II, I and III subunit H)
- POLR2A (RNA polymerase II subunit A)
- NCBP1 (nuclear cap binding protein subunit 1)
- PRPF8 (pre-mRNA processing factor 8)
- SRSF2 (serine and arginine rich splicing factor 2)
- SF3B3 (splicing factor 3b subunit 3)
- SRSF6 (serine and arginine rich splicing factor 6)
- PRPF6 (pre-mRNA processing factor 6)
- SNRNP48 (small nuclear ribonucleoprotein U11/U12 subunit 48)
- POLR2E (RNA polymerase II, I and III subunit E)
- SNRPD3 (small nuclear ribonucleoprotein D3 polypeptide)
- SF3B6 (splicing factor 3b subunit 6)

Set: mRNA Splicing - Minor Pathway
Link: https://reactome.org/PathwayBrowser/#/R-HSA-72165
